Transcription factor: JRKL (JRK like)
Species: Homo sapiens
Database: ChEA3 tissue library, circulatory
Content: genes co-expressed with the factor in samples of this tissue

Co-expressed genes (300):
LMAN1, MAP3K7, LIMA1, XPOT, AP4E1, CALU, SLC39A6, RAB3GAP1, ATP2C1, NUDT12, ADAM9, SLC35B3, DDR2, SCFD1, P4HA1, RAB23, GOLGA5, ALDH1L2, FAP, HEPH, ARL1, LAMC1, UGGT2, NR3C1, GOPC,
PANX1, NEK7, SLC30A9, JKAMP, URI1, UST, SPIN3, PGM3, ITGB1, RAB10, CCDC136, PIGK, FBN1, FKBP9, DIPK1A, TIGD2, COPB2, ARFIP1, GLIPR1, LPAR1, RP11-397J20.1, BBS7, ELMOD2, COL1A2, FKTN,
DNAI3, SEMA3C, TUSC3, FGF2, DARS1, ERLEC1, LRRC17, DCAF6, SNX24, AGA, CA12, BMI1, PRKCI, SLC25A43, MAP4K3, TVP23B, PIGCP1, SCRN3, IKBIP, GPR176, RPS6KC1, DPP4, IBTK, TGFBI, NPR3,
STX2, CLDN12, COL5A2, CALD1, B4GALT4, NPTN, TPM4, ASPH, FSTL1, CDK14, MAP9, UBXN8, PAPPA, CPS1, GORAB, MBOAT2, SHOX2, FAM218A, PTPN11, BIVM-ERCC5, HLCS, TWF1, MSANTD4, ADO, FERMT2,
MAGEF1, TMEM87B, TMEM263, SIPA1L1, GBE1, USP40, HEATR5A, SUCO, L3HYPDH, ADD3, TPBG, PLOD2, STAMBP, TBC1D23, EDIL3, CLMP, FERRY3, AP3B1, IFT57, ARFGAP3, CCDC89, RTL3, TRMT11, RAD23B, UGP2,
UMAD1, YAP1, GFPT1, ZKSCAN8P1, RRAS2, C22orf46P, NARS1, ATRN, PAPPA2, RWDD4, RPGRIP1L, CCDC80, TTC8, PRRX1, GPC6, DNAJC25, LGALS3BP, NDFIP2, FST, TRAK2, GARS1, MYO1B, ADAMTS3, STXBP5, SLC30A5,
CDH2, FAM114A1, MSX2, SGPP1, RP11-611L7.2, ANKIB1, PRKAA1, DEPDC7, ZNF311, ATP13A3, COL6A3, RP11-65B7.2, ANKRD13A, ZNF343, ROBO1, COL3A1, EFR3A, PRR16, CCPG1, MSC, AC090094.1, SEC23A, USO1, SEL1L, SGCE,
RP11-27I1.4, MAP1A, PRRC1, AZI2, REXO2, ZKSCAN7, RP11-266K4.1, TIMM8AP1, RNGTT, DORIP1, TMEM167A, ATP6AP2, BBOF1, GOLT1B, TMEM117, ACO1, P4HA2, LARP6, RP11-210N13.1, DNAJC1, APPL2, SETD7, CLIP4, GJA1, PDGFRA,
ACBD3, MAP2K4, EMC2, PKD2, UTP14C, KIFAP3, SLC9D1, BBS9, TRIQK, SEC24D, IMPACT, SYNC, NHS, DEPTOR, VPS37A, MINDY3, MAPK6, NFYB, AC016577.1, TOMM70, HDDC2, COL16A1, NOC3L, RYK, ADAMTS6,
AC098614.2, MCFD2, ADH5, OLFML3, MYH15, OAT, IFT80, FAM3C2P, PTX3, ADAMTS2, COG6, PGRMC1, IFNWP19, PRPF18, IFT70A, SH2D4A, BNIP3, THBS2, RECK, KRCC1, ZSCAN23, FRS2, ANXA5, SNX30, BAG2,
ADAM12, STRADB, ADAMTS12, CD200, OPN1SW, EPRS1, TSEN15, FRMPD4, OSMR, LGR4, KDELR3, HDHD2, CXCL6, SLC1A1, LOX, CNST, SLC37A3, FZD7, RASSF8, ITGBL1, ANKRA2, SLC25A46, ENTPD7, GXYLT2, ZMAT4,
ARHGEF25, METAP1, NDEL1, MFAP5, TPST1, PRKG1, BDNF, CEP120, PABPC5, SCG5, RP11-29H23.5, SRP54, FAS, NPY4R2, FUT8, KIFBP, LINC02693, NRBF2, GFPT2, HEG1, OPTN, EIF3EP1, TBL2, SERINC1, TMED10
